Human adenovirus 2 pVI
Homo sapiens, Enrichr library Virus-Host PPI P-HIPSTer 2020

Set type: human proteins that interact, or are predicted to interact, with a virus or viral protein
Resource: http://phipster.org/

Genes (20):
- YWHAE (tyrosine 3-monooxygenase/tryptophan 5-monooxygenase activation protein epsilon)
- SRC (SRC proto-oncogene, non-receptor tyrosine kinase)
- STAT1 (signal transducer and activator of transcription 1)
- YWHAH (tyrosine 3-monooxygenase/tryptophan 5-monooxygenase activation protein eta)
- BRCA1 (BRCA1 DNA repair associated)
- CTNNB1 (catenin beta 1)
- BAG3 (BAG cochaperone 3)
- APP (amyloid beta precursor protein)
- YWHAB (tyrosine 3-monooxygenase/tryptophan 5-monooxygenase activation protein beta)
- ATM (ATM serine/threonine kinase)
- GRB2 (growth factor receptor bound protein 2)
- VARS1 (valyl-tRNA synthetase 1)
- UBD (ubiquitin like modifier D)
- YWHAQ (tyrosine 3-monooxygenase/tryptophan 5-monooxygenase activation protein theta)
- UBC (ubiquitin C)
- MDM2 (MDM2 proto-oncogene)
- STAT3 (signal transducer and activator of transcription 3)
- YWHAZ (tyrosine 3-monooxygenase/tryptophan 5-monooxygenase activation protein zeta)
- YWHAG (tyrosine 3-monooxygenase/tryptophan 5-monooxygenase activation protein gamma)
- SFN (stratifin)
